NOG-related symphalangism spectrum disorder
Homo sapiens, GenCC gene-disease validity submissions

Identifier: MONDO:0100521

Genes (1):
- NOG (noggin): definitive (autosomal dominant, Ambry Genetics); definitive (autosomal dominant, ClinGen) PMID:9603738 PMID:11562478; strong (autosomal dominant, PanelApp Australia) PMID:10080184 PMID:11846737
